# coelomocyte (part 2 of 2)

Organism: Caenorhabditis elegans
Source: WormBase anatomy annotations

A free-floating spherical cell lying in the pseudocoelomic cavity of larvae and adult C. elegans which can endocytose many compounds, possibly for immune surveillance.  There are six coelomocytes in adult hermaphrodites, and they display prominent cytoplasmic inclusions and vacuoles.

Genes expressed here: enriched, WBPaper00037950, continued:
T11G6.2, T13F2.9, T14G8.3, T15H9.5, T16G1.4, T16G12.4, T18D3.1, T19C9.8, T21C9.11, T21E8.4, T22F7.3, T23G5.2, T23G7.3, T24A6.20, T24H7.2, T28A11.19, T28B11.1, T28F4.4, taap-1, taf-3, tag-151, tag-196, tag-229, tag-335, tasp-1,
tass-1, tbb-6, tbc-11, tgs-1, tmed-1, tol-1, tre-1, tsct-1, ttll-5, twk-1, twk-5, ubr-4, ugt-26, ugt-28, unc-119, uri-1, vacl-14, vtip-1, W01B11.6, W04E12.3, W05H9.3, W06G6.10, xpo-1, xtr-2, Y102A11A.3,
Y102A11A.9, Y102E9.3, Y105C5B.20, Y18H1A.4, Y22D7AR.14, Y22D7AR.7, Y35H6.3, Y37E3.17, Y40C7B.4, Y41E3.1, Y43C5A.3, Y43H11AL.1, Y47D7A.15, Y48E1B.8, Y49G5A.1, Y53C12B.7, Y54G11A.7, Y57G11B.2, Y58A7A.5, Y62E10A.13, Y66D12A.10, Y67D2.2, Y68A4B.3, Y69E1A.1, Y6E2A.10,
Y71H2B.8, Y7A5A.5, ZC196.4, ZC21.10, ZC443.2, ZC455.1, zipt-17, ZK1010.8, ZK1055.6, ZK1307.7, ZK1307.8, ZK1307.9, ZK1320.7, ZK177.9, ZK353.2, ZK563.7, ZK816.3, ZK945.4, ztf-31, ztf-7

Genes expressed here: enriched, WBPaper00037950; WBPaper00061340 (79):
R07B1.13, srw-12, K09C4.9, K09C4.7, dbd-12, nep-11, hxk-1, ctns-1, C07G3.10, lido-6, asns-2, str-182, unc-26, R13D11.4, Y54E2A.8, pros-1, ttr-31, vps-8, C34F6.10, lgc-6, vps-26, F49C12.7, gly-4, sqv-5, atf-4,
T25B6.4, prmt-7, gly-2, B0507.2, arrd-13, C27C12.4, eea-1, C02F12.5, ttr-18, rnp-9, daf-37, mef-2, F15B9.10, trpp-9, T26C12.3, F54F7.8, trpp-10, irx-1, W02D3.4, C49F5.5, cyp-33C5, C03A3.2, C33G3.6, F32B5.6, imp-2,
Y71H2AM.11, pfut-1, M03B6.1, R07B1.7, gid-2, F28F5.4, C15H9.4, vps-11, VF13D12L.3, C44B12.9, frm-5.1, dab-1, Y39G8B.1, K07E3.4, kbrl-1, atf-6, F29B9.8, C48B6.9, Y51H7BR.4, Y51F10.3, C56C10.9, far-2, C35A5.3, C04E6.7, spgt-1,
ZC116.1, F22G12.4, T04B8.5, fbxa-128

Genes expressed here: enriched, WBPaper00037950; WBPaper00061340; WBPaper00065841 (62):
- cubn-1 (Cubilin homolog)
- F35C12.3 (Phospholipase A1)
- C29E4.10 (Putative galactocerebrosidase)
- E04F6.8 (Cuticle protein)
- EEED8.4 (Putative RNA-binding protein EEED8.4)
- lgc-24 (Acetylcholine receptor-like protein cup-4)
- F41G4.8 (uncharacterized protein)
- ZK593.3 (High-affinity choline transporter 1-like)
- Y69H2.3 (Follistatin-like domain-containing protein;TIL domain-containing protein)
- C41G11.1 (Calcineurin-like phosphoesterase domain-containing protein)
- F16B12.1 (CUB domain-containing protein)
- F26D2.15 (DeHydrogenases, Short chain)
- hot-5 (Homolog of Odr-2 (Two))
- gpx-8 (pseudo)
- Y39B6A.5 (Transcriptional regulator;uncharacterized protein)
- T03F6.3 (Glucosamine-6-phosphate deaminase)
- F54F7.2 (ZP domain-containing protein)
- F32E10.8 (Low-density lipoprotein receptor domain class A)
- K02E7.11 (uncharacterized protein)
- ccg-1 (Conserved Cysteine/Glycine domain protein)
- mrp-3 (ABC transmembrane type-1 domain-containing protein)
- let-381 (Forkhead box protein F)
- lgc-25 (Acetylcholine receptor-like protein cup-4)
- F56C4.4 (Activin_recp domain-containing protein)
- pgp-9 (P-GlycoProtein related)
- F38B2.3 (CUB domain-containing protein)
- mfsd-12 (Major facilitator superfamily domain-containing protein 12)
- T22F7.4 (DUF19 domain-containing protein)
- srr-6 (ABC transmembrane type-1 domain-containing protein)
- lgc-26 (Acetylcholine receptor-like protein cup-4)
- cof-2 (Olfactomedin-like domain-containing protein)
- lgc-28 (Acetylcholine receptor-like protein cup-4)
- ceh-34 (Homeobox protein ceh-34)
- flp-10 (FMRF-Like Peptide)
- C16C10.9 (uncharacterized protein)
- C18A11.1 (Activator of Hsp90 ATPase homolog 1-like protein)
- cyp-25A3 (Cytochrome P450)
- F58A3.4 (Major sperm protein)
- F26B1.1 (uncharacterized protein)
- T28F3.9 (Glycosyltransferase family 92 protein)
- C03F11.4 (uncharacterized protein)
- F08B12.4 (uncharacterized protein)
- F13D2.1 (Alpha-2-macroglobulin domain-containing protein)
- C18C4.7 (GRIP domain-containing protein;Golgin-84)
- clec-145 (C-type lectin domain-containing protein)
- Y73F4A.1 (DOMON domain-containing protein Y73F4A.1)
- srr-3 (Gustatory receptor)
- Y61A9LA.7 (DUF148 domain-containing protein;Type I site-specific deoxyribonuclease)
- C06A12.3 (GSKIP domain-containing protein)
- T19C3.5 (LBP/BPI/CETP family protein)
- idpa-2 (Intrinsically Disordered Protein, class A)
- B0393.9 (CUB domain-containing protein;Insulin/EGF-Receptor L Domain protein)
- amn-1 (Protein amnionless)
- aexr-2 (G-protein coupled receptors family 1 profile domain-containing protein)
- ZK354.8 (Protein-tyrosine phosphatase)
- ttr-1 (Transthyretin-like protein 1)
- cosa-1 (Cyclin N-terminal domain-containing protein)
- C44B12.3 (8 kDa glycoprotein)
- C55A1.6 (DUF148 domain-containing protein)
- lgc-23 (Acetylcholine receptor-like protein cup-4)
- C41A3.2 (Coiled-coil domain-containing protein)
- ZK856.5 (Metallophos domain-containing protein)

Genes expressed here: enriched, WBPaper00061340 (115):
- slc-17.4 (Major facilitator superfamily (MFS) profile domain-containing protein)
- syx-7 (t-SNARE coiled-coil homology domain-containing protein)
- Y58A7A.1 (Copper transport protein)
- H35N09.1 (Activin_recp domain-containing protein)
- mdl-1 (Mad-like protein 1)
- vamp-8 (V-SNARE coiled-coil homology domain-containing protein)
- C36A4.11 (uncharacterized protein)
- T25G12.11 (Calcium uniporter protein)
- D2062.4 (DUF948 domain-containing protein;Histidine kinase)
- C13E3.1 (Separase)
- gst-7 (putative glutathione S-transferase 7)
- npr-22 (Neuropeptide receptor 22)
- nsy-7 (Transcription factor nsy-7)
- nmgp-1 (Neuronal Membrane GlycoProtein)
- M106.8 (MARVEL domain-containing protein)
- spi-4 (TIL domain-containing protein)
- str-48 (Seven TM Receptor)
- nta-1 (DeHydrogenases, Short chain)
- F47B8.2 (DUF2700 domain-containing protein)
- T26C5.3 (Acetyl-coenzyme A transporter 1)
- F22H10.11 (uncharacterized protein)
- C14F11.4 (AIP3 domain-containing protein)
- F02A9.1 (uncharacterized protein)
- C49F5.3 (uncharacterized protein)
- syx-6 (Putative syntaxin 6)
- F17C11.4 (OB domain-containing protein)
- T22B7.7 (HotDog ACOT-type domain-containing protein)
- uso-1 (Uso1_p115_head domain-containing protein)
- F40F12.9 (CCHC-type domain-containing protein)
- F18C5.10 (uncharacterized protein)
- Y110A2AL.4 (DUF4440 domain-containing protein;uncharacterized protein)
- vha-10 (putative V-type proton ATPase subunit G)
- vha-2 (V-type proton ATPase 16 kDa proteolipid subunit c 3)
- T25B6.3 (TryThrA_C domain-containing protein)
- F28F5.6 (uncharacterized protein)
- trx-4 (Thioredoxin)
- vha-13 (V-type proton ATPase catalytic subunit A)
- F58H1.5 (Conserved plasma membrane protein)
- best-19 (Bestrophin homolog)
- nssp-21 (neuronal small secreted protein)
- dylt-1 (DYnein Light chain (Tctex type))
- efl-3 (Transcription factor efl-3)
- cyld-1 (ubiquitinyl hydrolase 1)
- vha-8 (V-type proton ATPase subunit E)
- daam-1 (FH2 domain-containing protein)
- egl-27 (Egg-laying defective protein 27;GATA-type domain-containing protein)
- dnbp-1 (SH3 domain-containing GRB2-like protein;SH3 domain-containing protein)
- srsx-17 (G-protein coupled receptors family 1 profile domain-containing protein)
- vha-20 (Renin receptor-like C-terminal transmembrane spanning segment domain-containing protein)
- acs-12 (4-coumarate--CoA ligase 1-like)
- gss-1 (Glutathione synthetase)
- ttr-2 (Transthyretin-like protein 2)
- apl-1 (Amyloid-beta-like protein)
- C05G5.5 (Metalloprotease TIKI homolog)
- R05G6.10 (Ras-GEF domain-containing family member 1B;Ras-GEF domain-containing protein)
- vha-12 (V-type proton ATPase subunit B 1)
- cpi-2 (Cystatin cpi-2)
- Y65B4A.8 (Cytidyltransferase-like domain-containing protein)
- dnj-7 (J domain-containing protein)
- gldi-2 (EGF-like domain-containing protein)
- fbxa-41 (F-box domain-containing protein)
- Y116A8C.463 (uncharacterized protein)
- rga-5 (Rho-GAP domain-containing protein)
- T14B1.1 (DUF4116 domain-containing protein)
- M110.9 (DUF148 domain-containing protein)
- abhd-14 (AB hydrolase-1 domain-containing protein)
- cyp-33C4 (CYtochrome P450 family)
- srr-4 (Serpentine Receptor, class R)
- vha-16 (V-type proton ATPase subunit)
- hil-7 (Histone H1)
- tbck-1 (TBC domain-containing protein kinase-like protein)
- C46F2.1 (uncharacterized protein)
- srp-6 (Serpin domain-containing protein)
- nhx-5 (Sodium/hydrogen exchanger)
- xbp-1 (X-box-binding protein 1)
- F45E6.1 (Serpentine Receptor, class Z)
- F41C3.8 (MARVEL domain-containing protein)
- R144.6 (Transmembrane protein 144 homolog)
- nte-2 (Putative patatin-like phospholipase domain-containing protein M110.7)
- gpcp-1 (Putative glycerophosphocholine phosphodiesterase GPCPD1 homolog 1)
- mct-4 (MFS domain-containing protein;Major facilitator superfamily (MFS) profile domain-containing protein)
- Y73F4A.2 (DOMON domain-containing protein Y73F4A.2)
- C55A1.7 (DUF148 domain-containing protein)
- F20G2.2 (DeHydrogenases, Short chain)
- sdz-38 (C2H2-type domain-containing protein)
- clc-1 (Claudin)
- rab-5 (small monomeric GTPase)
- atgp-2 (Glycosyl hydrolase family 13 catalytic domain-containing protein)
- dve-1 (Homeobox protein dve-1)
- npp-19 (Nucleoporin NUP35)
- hsp-110 (Heat shock protein 110)
- ckb-2 (Choline kinase B2)
- pigc-1 (Phosphatidylinositol N-acetylglucosaminyltransferase subunit C)
- nhr-225 (NR LBD domain-containing protein)
- nhr-31 (Nuclear hormone receptor family member nhr-31)
- gtf-2A2 (Transcription initiation factor IIA subunit 2)
- F10G2.7 (DUF1248 domain-containing protein)
- ero-1 (Endoplasmic oxidoreductin;Endoplasmic reticulum oxidoreductin-1)
- H01M10.1 (SET domain-containing protein)
- flp-16 (GQTFVRF-amide)
- npr-2 (G-protein coupled receptors family 1 profile domain-containing protein)
- nmat-2 (Nicotinamide/nicotinic acid mononucleotide adenylyltransferase 2)
- nmur-1 (G-protein coupled receptors family 1 profile domain-containing protein)
- tat-4 (Phospholipid-transporting ATPase)
- hlh-11 (Helix-loop-helix protein 11)
- T20G5.9 (Partner of Y14 and mago)
- tbc-10 (Rab-GAP TBC domain-containing protein)
- ostb-1 (Dolichyl-diphosphooligosaccharide--protein glycosyltransferase 48 kDa subunit)
- spe-48 (UBA domain-containing protein)
- bre-4 (Beta-1,4-N-acetylgalactosaminyltransferase bre-4)
- nhr-70 (Nuclear Hormone Receptor family)
- tag-273 (LIM zinc-binding domain-containing protein)
- slcf-2 (Major facilitator superfamily (MFS) profile domain-containing protein)
- ins-20 (INSulin related)
- nhr-50 (Nuclear receptor domain-containing protein)

Genes expressed here: enriched, WBPaper00061340; WBPaper00065841 (20):
C13C4.7, C31H2.14, clc-9, clec-178, clec-180, dmd-4, E02H4.4, egl-15, F01G12.18, far-1, inos-1, K06B9.6, K08D8.6, slc-17.3, sym-2, T12A7.7, W05B10.6, Y47G6A.13, Y54F10BM.12, ZK84.2

Genes expressed here: enriched, WBPaper00065841 (217):
AC8.1, ace-1, adt-3, avr-14, avr-15, B0205.13, B0238.13, B0379.1, B0403.3, best-22, bgal-1, C08B6.11, C09D4.2, C13C4.6, C23H4.6, C25H3.1, C28C12.11, C30G4.4, C34E7.3, C45B11.2, C49G7.7, C54F6.15, C54F6.5, C55A6.7, cdr-2,
ceh-84, cest-10, cest-5.2, clec-203, clhm-1, clik-3, crb-1, cyp-14A4, cysl-3, D1014.13, D2045.9, dbd-10, dec-7, dpf-1, dpf-2, EGAP1.1, EGAP1.5, EGAP9.3, egl-2, egl-20, egl-23, eol-1, epi-1, etr-1, F01F1.11,
F01F1.3, F09B9.5, F09F3.8, F10G2.11, F11C7.6, F15B9.6, F19B10.10, F25B3.4, F25B3.5, F26D11.4, F35B3.7, F35D11.1, F35E12.6, F36F2.2, F49F1.14, F52D1.2, F53F1.14, F55C12.4, F56D6.16, F57B9.3, F58B4.6, faah-4, fbxa-31, fbxa-46, fbxa-98,
fkb-5, fli-1, frpr-17, gbb-2, gcy-11, gcy-6, gem-4, glb-26, gly-19, gon-1, gpa-17, gpc-1, gplb-1, H03G16.3, hlh-2, hot-6, hsp-12.6, hzl-1, ikb-1, K01A2.3, K01A2.4, K06A9.2, K07E8.6, K08C7.6, K09E9.7,
K11D12.11, K11D12.7, kin-14, lact-7, lam-1, lam-2, let-268, lgc-39, lin-12, lipl-8, lpr-2, lro-1, lron-2, M03C11.1, mec-2, mnp-1, mrp-8, mtcl-1, ncx-1, nhr-8, nhx-2, nid-1, nmur-3, npr-36, nssp-63,
ost-1, pals-24, pept-2, plc-2, pll-1, plpp-1.2, poml-2, pqn-26, pqn-29, pqn-48, pugs-2, R02E4.2, R04B3.2, R07E4.1, R09A1.3, R13A5.15, rfs-1, rhgf-1, sfrp-1, sfxn-5, snf-11, sorb-1, spe-26, spig-12, spp-10,
sqv-6, srd-14, srd-32, srg-42, srh-132, srh-24, srw-141, sup-18, T01E8.1, T04B2.7, T05C1.1, T05F1.8, T09F5.4, T12A7.6, T13C2.3, T14A8.2, T14B4.9, T19D2.3, T20F7.5, T22D1.8, T28A11.17, tag-96, tbc-12, test-1, trpl-2,
trx-1, try-8, tsp-8, ttn-1, twk-7, txt-14, ugt-20, ugt-47, ugt-48, unc-120, unc-22, vsra-1, W01C9.1, W04G5.4, W04G5.5, W04G5.8, xbx-1, Y105E8B.9, Y34B4A.4, Y41C4A.32, Y43F8B.11, Y44A6D.3, Y47D3B.12, Y47G6A.36, Y47G7B.2,
Y47H10A.4, Y51H4A.25, Y52B11A.4, Y54E5A.2, Y59C2A.1, Y65B4A.2, Y67A10A.2, Y69H2.15, Y73B6A.3, Y73B6BL.22, Y73F8A.26, Y9C9A.16, ZC196.2, ZC513.7, ZK185.3, ZK418.6, zmp-4

Further genes annotated to more specific terms (56):
- aakg-5 (CBS domain-containing protein)
- aldo-2 (Fructose-bisphosphate aldolase 2)
- ant-1.1 (ADP/ATP translocase)
- atp-1 (ATP synthase subunit alpha, mitochondrial)
- C14E2.12 (ncRNA)
- cogc-6 (Conserved oligomeric Golgi complex subunit 6)
- cope-1 (Coatomer subunit epsilon)
- cyp-33C8 (CYtochrome P450 family)
- dap-1 (mammalian cell Death Associated Protein related)
- E01G4.3 (uncharacterized protein)
- eef-1A.1 (Elongation factor 1-alpha)
- eef-1B.1 (putative elongation factor 1-beta/1-delta 1)
- eef-1G (putative elongation factor 1-gamma)
- eef-2 (Elongation factor 2)
- enpl-1 (Endoplasmin homolog)
- erd-2.1 (ER lumen protein-retaining receptor erd-2.1)
- F07H5.3 (pseudo)
- F18A11.3 (UPF0729 protein F18A11.3)
- F19B10.13 (Transposase)
- F32D8.14 (Protein YIPF)
- fozi-1 (Formin-homology and zinc finger domains protein 1)
- gst-5 (glutathione transferase;putative glutathione S-transferase 5)
- hmg-1.2 (High mobility group protein 1.2)
- icl-1 (Malate synthase)
- iff-2 (Eukaryotic translation initiation factor 5A-2)
- K07F5.15 (Leydig cell tumor 10 kDa protein homolog)
- nbet-1 (BET1 homolog)
- ND1 (NADH dehydrogenase subunit 1)
- ndk-1 (Nucleoside diphosphate kinase)
- nurf-1 (Bromo domain-containing protein;Bromodomain-containing protein;DDT domain-containing protein;Nucleosome-remodeling factor subunit NURF301;Nucleosome-remodeling factor subunit NURF301-like)
- ola-1 (Obg-like ATPase 1)
- pab-1 (Polyadenylate-binding protein)
- pck-2 (Phosphoenolpyruvate carboxykinase)
- pdi-2 (Protein disulfide-isomerase 2)
- pgph-3 (Phosphoglycolate phosphatase)
- pnc-1 (nicotinamidase)
- R06C1.4 (RRM domain-containing protein)
- rpl-17 (Large ribosomal subunit protein uL22)
- rpl-23A.1 (Large ribosomal subunit protein uL23A)
- rpl-27 (Large ribosomal subunit protein eL27)
- rpl-7A (Large ribosomal subunit protein eL8)
- rplp-1 (Large ribosomal subunit protein P1)
- rps-16 (Small ribosomal subunit protein uS9)
- sec-61.A (Translocon Sec61/SecY plug domain-containing protein)
- spcs-1 (Signal peptidase complex subunit 1)
- spcs-3 (Signal peptidase complex subunit 3)
- T05E11.9 (ncRNA)
- T20F10.2 (CAP-Gly domain-containing linker protein 1-like;Leucine zipper protein 1;Si:ch211-1a19.3)
- tct-1 (Translationally-controlled tumor protein homolog)
- tmem-258 (Dolichyl-diphosphooligosaccharide--protein glycosyltransferase subunit TMEM258)
- unc-83 (KASH domain-containing protein;Nuclear migration protein unc-83)
- wdr-37 (WD repeat-containing protein 37)
- Y40A1A.6 (ncRNA)
- Y41E3.8 (Glycine Rich Secreted Protein)
- ZK380.6 (uncharacterized protein)
- ZK686.3 (putative dolichyl-diphosphooligosaccharide--protein glycosyltransferase subunit 3)

Identifier: WBbt:0005751
Parent terms: is a Cell; part of coelomic system
Child terms with annotated genes: ccPR (165); ccPL (166); ccAR (165); ccAL (166); ccD (165); ccDR (169); ccDL (169)
